Organism: Homo sapiens
Source: Probes & Drugs

Targets (12):
- CYP2C9 (cytochrome P450 family 2 subfamily C member 9): biochemical pActivity 4.4
- CYP1A2 (cytochrome P450 family 1 subfamily A member 2): biochemical pActivity 4.8
- CYP2C19 (cytochrome P450 family 2 subfamily C member 19): biochemical pActivity 4.55
- MEN1 (menin 1): biochemical pActivity 4.4
- HTT (huntingtin): biochemical pActivity 4.8
- ALDH1A1 (aldehyde dehydrogenase 1 family member A1): biochemical pActivity 4.4
- CYP3A4 (cytochrome P450 family 3 subfamily A member 4): biochemical pActivity 4.65
- MITF (melanocyte inducing transcription factor): cellular pActivity 5.01
- TGR: biochemical pActivity 4.8
- RORC (RAR related orphan receptor C): biochemical pActivity 5.48
- KMT2A (lysine methyltransferase 2A): biochemical pActivity 4.4
- FTL (ferritin light chain): biochemical pActivity 4.55

Compound: PD233842
